Organism: Mus musculus
Source: Rat Genome Database disease ontology annotations
Evidence codes: EXP inferred from experiment; IMP mutant phenotype; ISO sequence orthology

Genes annotated directly (106):
- Adora1 (adenosine A1 receptor): ISO from CTD PMID:23437309
- Adra1b (adrenergic receptor, alpha 1b): ISO from CTD PMID:12871582
- Agtpbp1 (ATP/GTP binding protein 1): ISO from CTD PMID:16952463
- Angpt1 (angiopoietin 1): ISO from CTD PMID:30476904
- Ank2 (ankyrin 2, brain): ISO PMID:12949909
- Aplp2 (amyloid beta precursor-like protein 2): ISO from CTD PMID:11784781
- Apoe (apolipoprotein E): ISO from CTD PMID:19522546
- App (amyloid beta precursor protein): ISO from CTD PMID:11784781
- Arg2 (arginase type II): ISO from CTD PMID:30618589
- Atp13a2 (ATPase type 13A2): ISO from CTD PMID:22847264
- Atrn (attractin): ISO from CTD PMID:16860906
- Atxn3 (ataxin 3): ISO from CTD PMID:9635424
- Bak1 (BCL2-antagonist/killer 1): ISO from CTD PMID:19740541
- Bax (BCL2-associated X protein): ISO from CTD PMID:20385067
- Bcl2 (B cell leukemia/lymphoma 2): ISO from CTD PMID:11146106
- Bdnf (brain derived neurotrophic factor): ISO from CTD PMID:15372491; ISO PMID:18313855
- Becn1 (beclin 1, autophagy related): ISO PMID:21436843
- C9orf72 (C9orf72, member of C9orf72-SMCR8 complex): ISO from CTD PMID:33661518
- Casp3 (caspase 3): ISO from CTD PMID:14999069
- Cd4 (CD4 antigen): ISO from CTD PMID:9546790
- Cd44 (CD44 antigen): ISO from CTD PMID:15191797
- Cd9 (CD9 antigen): ISO from CTD PMID:19522546
- Cdh1 (cadherin 1): ISO from CTD PMID:12387456
- Cdh2 (cadherin 2): ISO from CTD PMID:12387456
- Cdk5r1 (cyclin dependent kinase 5, regulatory subunit 1): ISO from CTD PMID:17581637
- Cdkn1a (cyclin dependent kinase inhibitor 1A): ISO from CTD PMID:40852845
- Chrna7 (cholinergic receptor, nicotinic, alpha polypeptide 7): ISO from CTD PMID:21715663
- Chrnb2 (cholinergic receptor nicotinic beta 2 subunit): ISO from CTD PMID:21715663
- Cnr1 (cannabinoid receptor 1): ISO from CTD PMID:11517236; ISO PMID:18313855
- Cntf (ciliary neurotrophic factor): ISO from CTD PMID:15372491
- Cp (ceruloplasmin): ISO from CTD PMID:18804145
- Ctnnb1 (catenin beta 1): ISO from CTD PMID:12387456
- Dag1 (dystroglycan 1): ISO PMID:16228655
- Ddc (dopa decarboxylase): ISO from CTD PMID:19522546
- Ddit4 (DNA-damage-inducible transcript 4): ISO from CTD PMID:17005863
- Eef1a2 (eukaryotic translation elongation factor 1 alpha 2): ISO PMID:8750861
- Eif2s1 (eukaryotic translation initiation factor 2, subunit 1 alpha): ISO from CTD PMID:16492139
- Epo (erythropoietin): ISO from CTD PMID:17010629
- Epor (erythropoietin receptor): ISO from CTD PMID:19497871
- Ets2 (Ets proto-oncogene 2, transcription factor): ISO from CTD PMID:19522546
- F2 (coagulation factor II): ISO from CTD PMID:19969022
- Fgf2 (fibroblast growth factor 2): ISO from CTD PMID:10203697
- Ghrl (ghrelin): ISO from CTD PMID:19429016
- Grin2d (glutamate receptor, ionotropic, NMDA2D (epsilon 4)): ISO from CTD PMID:19911010
- Grm4 (glutamate receptor, metabotropic 4): ISO from CTD PMID:17446080
- Grn (granulin): ISO from CTD PMID:21820214
- Hotair (HOX transcript antisense RNA (non-protein coding)): ISO from CTD PMID:32968928
- Hspa5 (heat shock protein family A (Hsp70) member 5): ISO PMID:21436843
- Ifng (interferon gamma): ISO from CTD PMID:15153526
- Igf1 (insulin-like growth factor 1): ISO from CTD PMID:10203697
- Igf2 (insulin-like growth factor 2): ISO from CTD PMID:24667322
- Itgam (integrin alpha M): ISO from CTD PMID:32375810
- Kcnj4 (potassium inwardly-rectifying channel, subfamily J, member 4): ISO from CTD PMID:18619942
- Kcnj6 (potassium inwardly-rectifying channel, subfamily J, member 6): ISO from CTD PMID:15256069
- Lamc1 (laminin, gamma 1): ISO from CTD PMID:30476904
- Lep (leptin): ISO from CTD PMID:17993459
- Lrp8 (low density lipoprotein receptor-related protein 8, apolipoprotein e receptor): ISO from CTD PMID:18172410
- Lrrk2 (leucine-rich repeat kinase 2): ISO from CTD PMID:19741132
- Map1lc3a (microtubule-associated protein 1 light chain 3 alpha): ISO PMID:21436843
- Mapk1 (mitogen-activated protein kinase 1): ISO from CTD PMID:19911010
- Mapk3 (mitogen-activated protein kinase 3): ISO from CTD PMID:19911010
- Mir204 (microRNA 204): ISO from CTD PMID:36177783
- Mpz (myelin protein zero): ISO from CTD PMID:16676325
- Mt1 (metallothionein 1): EXP from CTD PMID:11835189
- Mt2 (metallothionein 2): EXP from CTD PMID:11835189
- Ngf: ISO from CTD PMID:22666365
- Ngfr: ISO from CTD PMID:10436046
- Nos1 (nitric oxide synthase 1, neuronal): ISO from CTD PMID:10791088
- Nrg1 (neuregulin 1): ISO PMID:28059646
- Ntf3 (neurotrophin 3): ISO from CTD PMID:8921280
- Ntf5 (neurotrophin 5): EXP from CTD PMID:8921280; ISO from CTD PMID:8921280
- Ogg1 (8-oxoguanine DNA-glycosylase 1): ISO from CTD PMID:26629949
- Otc (ornithine transcarbamylase): ISO from CTD PMID:24161480
- Otx2 (orthodenticle homeobox 2): ISO from CTD PMID:20573704
- Pank1 (pantothenate kinase 1): ISO from CTD PMID:35589691
- Pank2 (pantothenate kinase 2): ISO from CTD PMID:20493851
- Park7 (Parkinson disease (autosomal recessive, early onset) 7): ISO from CTD PMID:29649621
- Pink1 (PTEN induced putative kinase 1): ISO from CTD PMID:24161480
- Plat (plasminogen activator, tissue): ISO from CTD PMID:19911010
- Pparg (peroxisome proliferator activated receptor gamma): ISO from CTD PMID:18289512
- Prkn (parkin RBR E3 ubiquitin protein ligase): ISO from CTD PMID:17687034
- Psen1 (presenilin 1): ISO from CTD PMID:19522546
- Ptpn5 (protein tyrosine phosphatase, non-receptor type 5): ISO from CTD PMID:17360923
- Selenop (selenoprotein P): ISO from CTD PMID:18172410
- Sirt1 (sirtuin 1): ISO from CTD PMID:17581637
- Slc18a2 (solute carrier family 18 (vesicular monoamine), member 2): ISO from CTD PMID:18643795
- Slc1a1 (solute carrier family 1 (neuronal/epithelial high affinity glutamate transporter, system Xag), member 1): ISO from CTD PMID:28703795
- Slc1a2 (solute carrier family 1 (glial high affinity glutamate transporter), member 2): ISO from CTD PMID:22645130
- Slc6a3 (solute carrier family 6 (neurotransmitter transporter, dopamine), member 3): ISO from CTD PMID:12871582
- Snca (synuclein, alpha): ISO from CTD PMID:21039522
- Sncg (synuclein, gamma): IMP PMID:19246516
- Sod1 (superoxide dismutase 1, soluble): ISO from CTD PMID:17581637
- Sod2 (superoxide dismutase 2, mitochondrial): ISO from CTD PMID:11146106
- Tfeb (transcription factor EB): ISO from CTD PMID:34562559
- Tgfa (transforming growth factor alpha): ISO from CTD PMID:9263032
- Th (tyrosine hydroxylase): ISO from CTD PMID:12871582
- Tigar (Trp53 induced glycolysis regulatory phosphatase): ISO from CTD PMID:33359019
- Tnf (tumor necrosis factor): ISO from CTD PMID:15153526
- Trf (transferrin): resistance, ISO PMID:17010319
- Tsc2 (TSC complex subunit 2): ISO from CTD PMID:21419848
- Uchl3 (ubiquitin carboxyl-terminal esterase L3 (ubiquitin thiolesterase)): IMP PMID:11555633
- Vegfa (vascular endothelial growth factor A): treatment, ISO PMID:26201024
- Vps54 (VPS54 GARP complex subunit): ISO from CTD PMID:19693665
- Xdh (xanthine dehydrogenase): ISO from CTD PMID:9147382
- Zfp110 (zinc finger protein 110): EXP from CTD PMID:18815271
- Zmat3 (zinc finger matrin type 3): ISO from CTD PMID:17234339

Further genes annotated to more specific terms (32):
C1qb Ccar2 Cd40 Cd40lg Erbb2 Erbb3 Fcgr3 Il18 Mag Nefh Nefl Nefm Nf1 Nmnat1 Npy1r Ntrk1 Pde10a Pde8b Pgf Pla2g4a Pla2g6 Rxra Slc25a19 Srsf3 Tgfb1
Tgfb2 Timp2 Timp3 Tlr2 Tlr4 Trpv4 Ube4b

Disease: Nerve Degeneration
Loss of functional activity and trophic degeneration of nerve axons and their terminal arborizations following the destruction of their cells of origin or interruption of their continuity with these cells. The pathology is characteristic of neurodegenerative diseases. Often the process of nerve degeneration is studied in research on neuroanatomical localization and correlation of the neurophysiology of neural pathways.
Identifier: DOID:9002955
Synonyms: Nerve Degenerations; Neuron Degeneration; Neuron Degenerations
Parent terms: is a Pathologic Processes
Child terms with annotated genes: Wallerian Degeneration (25); Thiamine Metabolism Dysfunction Syndrome 4 (Bilateral Striatal Degeneration and Progressive Polyneuropathy Type) (1); Skeletal Dysplasia And Progressive Central Nervous System Degeneration, Lethal (1); Retrograde Degeneration (4); Striatal Degeneration, Autosomal Dominant (2); Subacute Combined Degeneration (2)
